utilization of carbon source: absent (D-glucono-1,5-lactone)
Saccharomyces cerevisiae S288C, Saccharomyces Genome Database phenotype annotations

Parent terms: is a utilization of carbon source: absent

Genes whose perturbation gives this phenotype (2):
- GND1 (phosphogluconate dehydrogenase (decarboxylating) GND1): null, classical genetics PMID:1328471
- GND2 (phosphogluconate dehydrogenase (decarboxylating) GND2): unspecified, classical genetics PMID:1328471
